Transcription factor: EEA1 (early endosome antigen 1)
Species: Homo sapiens
Database: ChEA3, Enrichr query co-occurrence library
Content: the 300 genes that most often appear with the factor in gene lists submitted for enrichment analysis

Co-occurring genes (299):
NCOA3, ROCK2, LPP, OSBPL8, POLR1G, HOOK2, DDR2, DST, PDPK1, TRAF3, HOOK1, CHD9, PITRM1, ATRX, PPP1R12A, CTDSP2, AHNAK, EPRS1, CD44, KIF5B, PIK3R1, MBNL1, PRKCSH, ANKRD12, PXDN,
CCDC88A, BHLHE40, NR3C1, FN1, PRNP, HOOK3, UTRN, RANBP2, ALCAM, BMPR2, NIPBL, ITGB1, FLNB, CLIC4, KTN1, VIM, ERBIN, MYH9, DPYSL2, PHIP, NFAT5, JMJD1C, FYN, CLTC, CPEB4,
EGR1, ARHGAP5, IQGAP1, KLF6, CAMK2D, TAOK1, TRIP11, IL6ST, CDK6, ARID5B, HIF1A, ROCK1, SLC4A7, GOLGA4, HSP90AA1, ATP2B1, DLEC1, TPR, MYCBP2, ITGAV, MBD1, GNPDA1, PIGU, ANXA1, SERPINB8,
HSPH1, MYO5A, AFF4, TCF7L2, LMNA, CDKN1A, WNK1, LIMA1, SPTBN1, HNRNPU, FNDC3A, BCLAF1, INSL6, RTN4, TFRC, LCOR, GLS2, CLOCK, JUN, DUSP12, SPAG9, HSPA5, FNDC3B, CEP350, CALD1,
PIK3C2A, LNPEP, NRIP1, NF1, PTPN18, THBS1, VPS13C, HSPA8, ACTN1, REV3L, AKAP12, EGFR, CELSR1, EDEM3, AKAP9, SLC38A2, MARCKS, ACTR2, LRIG1, CD2AP, ATP2A2, YWHAZ, ZNF292, AURKB, NDRG1,
BBX, ZEB2, CHD6, NRP1, OXR1, VCL, TNPO1, MBNL2, TEAD1, SGK1, PLEC, PDLIM5, TBL1XR1, XPO1, SMG1, DMXL1, NAMPT, ENAH, RORA, RDX, ABCA1, MTDH, LAMC1, MACF1, LRRFIP1,
PSD3, DAAM1, ATXN1, CRIM1, RB1CC1, PKN2, ANXA2, ARFGEF1, TOP1, ATP2B4, CEP170, KMT2C, DAB2, ARRDC3, DUSP4, RAB8B, DUSP6, USO1, PICALM, DDX3X, TNRC6B, DNPEP, C1D, MAP1B, ETNK1,
CALU, RPS6KA3, LYST, ACAP2, USP9X, ARID4A, VPS13A, CTSB, FRYL, CCND2, MSN, IPO7, HECTD1, MYC, APC, PTEN, TRPS1, PHF3, STAT1, VCAN, HHAT, REEP3, FOS, CDC42BPA, ASPH,
SYNCRIP, ZMAT3, RASA1, SCAF11, MAN1A2, PKM, MYOF, NIBAN1, SOS1, FNIP1, PRRC2C, BAZ2B, HIVEP2, LMO7, ACTR3, AKT3, FOSL2, SKIL, VEGFA, NEDD4, STAG2, GJA1, HSP90B1, PJA2, HIPK3,
CLIP1, PCDHB16, NAA15, HSPA4L, TXNIP, SMC4, EPS8, ASCC3, PLK2, NEK7, HNRNPA2B1, PHLDA1, PRKAR1A, RICTOR, EIF6, TMF1, FAR1, ZEB1, SMARCA2, LIFR, IGF1R, ITGA6, DNAJB4, GPD2, HSPB1,
LGALS3, EFNA2, ZBTB38, TPM1, RHOB, CHD1, RAPGEF2, TGFBR2, AKAP13, SACS, MAN2A1, ABLIM1, THOC2, NUFIP2, NBEAL1, ADAM10, BCAT1, FCHO2, TRIO, SMC3, ZBTB20, ASAP1, APP, CCN2, EPS15,
TJP1, ETS1, PTP4A1, PPP3CA, TET2, NFIB, USP47, TMPO, ZFP36L1, SMCHD1, STAT3, PCMTD1, PTBP3, SVIL, PALLD, XRN1, BTG1, MDM2, MYO10, NCKAP1, BMP2K, RBMS1, HSPA4, IGF2R
